Organism: Homo sapiens
Source: Harmonizome dataset GO Biological Process Annotations 2023
Set type: biological process
Association: gene-biological process associations from curated gene annotations
Measurement: association by literature curation

Genes (12):
RBKS, RPE, G6PD, PGD, PGLS, DDR2, DERA, TALDO1, PHACTR1, H6PD, RPIA, SHPK

Gene set: pentose-phosphate shunt
The process in which glucose is oxidized, coupled to NADPH synthesis. Glucose 6-P is oxidized with the formation of carbon dioxide (CO2), ribulose 5-phosphate and reduced NADP; ribulose 5-P then enters a series of reactions interconverting sugar phosphates. The pentose phosphate pathway is a major source of reducing equivalents for biosynthesis reactions and is also important for the conversion of hexoses to pentoses. (Gene Ontology, GO_0006098)
Link: http://amigo.geneontology.org/amigo/term/GO_0006098
